Organism: Rattus norvegicus
Source: Alliance of Genome Resources disease annotations
Evidence codes: IEA electronic annotation; IMP mutant phenotype

Associated genes (1):
- L1cam (L1 cell adhesion molecule): implicated via orthology, IEA based on L1CAM (Hsa) | implicated, IMP (L1cam<em2Jgn>) PMID:30738385; IMP PMID:30738385

Disease: X-linked congenital hydrocephalus
A congenital hydrocephalus that has material basis in homozygous mutation in the L1CAM gene on chromosome Xq28. Additional features include stenosis of the aqueduct of Sylvius, adducted thumbs, spastic paraparesis and impaired intellectual development.
Identifier: DOID:0070686
Synonyms: HSAS; HSAS1; HYCX; hydrocephalus due to aqueductal stenosis; hydrocephalus due to congenital stenosis of aqueduct of sylvius; hydrocephalus, X-linked
Parent terms: is a congenital hydrocephalus; is a X-linked recessive disease
